microRNA: mmu-miR-7649-5p
Species: Mus musculus
Database: DIANA-TarBase v9

Targets supported by HITS-CLIP (5):
Ndufaf4, Rbbp7, Slc25a48, Uri1, Zfr
